Organism: Sus scrofa
Source: Gene Ontology annotations
Aspect: biological process
Evidence codes: IEA electronic annotation

Genes annotated directly (3):
- METTL21A (methyltransferase 21A, HSPA lysine): involved in, IEA
- PDCD5 (programmed cell death 5): involved in, IEA
- PDCL3 (phosducin like 3): involved in, IEA

Further genes annotated to more specific terms (1):
- SNRNP70 (small nuclear ribonucleoprotein U1 subunit 70)

GO term: negative regulation of protein folding
Any process that stops, prevents or reduces the frequency, rate or extent of protein folding.
Identifier: GO:1903333
Synonyms: down regulation of protein folding; down-regulation of protein folding; downregulation of protein folding
Parent terms: is a negative regulation of cellular process; is a regulation of protein folding
Regulates: negatively regulates protein folding
Child terms with annotated genes: negative regulation of protein refolding (1)
